# meiotic gene conversion

Organism: Schizosaccharomyces pombe
Source: Gene Ontology annotations
Aspect: biological process
Evidence codes: IMP mutant phenotype

The cell cycle process in which genetic information is transferred from one helix to another. It often occurs in association with general genetic recombination events, and is believed to be a straightforward consequence of the mechanisms of general recombination and DNA repair. For example, meiosis might yield three copies of the maternal version of an allele and only one copy of the paternal allele, indicating that one of the two copies of the paternal allele has been changed to a copy of the maternal allele.

Genes annotated directly (2):
- rad54 (DNA repair protein): involved in, IMP PMID:18426916
- dmc1 (RecA family recombinase DMC1): involved in, IMP PMID:14668362

Identifier: GO:0006311
Synonyms: gene conversion without reciprocal crossover
Parent terms: is a gene conversion; is a meiosis I cell cycle process
